Organism: Rattus norvegicus
Source: Gene Ontology annotations
Aspect: biological process
Evidence codes: IEA electronic annotation; ISO sequence orthology

Genes annotated directly (1):
- Pnpt1 (polyribonucleotide nucleotidyltransferase 1): involved in, IEA; ISO

GO term: nuclear polyadenylation-dependent mRNA catabolic process
The chemical reactions and pathways occurring in the nucleus and resulting in the breakdown of a messenger RNA (mRNA) molecule, initiated by the enzymatic addition of a sequence of adenylyl residues (polyadenylation) at the 3' end the target mRNA.
Identifier: GO:0071042
Parent terms: is a polyadenylation-dependent mRNA catabolic process
